Set: nfkbib
Species: Homo sapiens
Database: Harmonizome dataset GeneRIF Biological Term Annotations
Description: nuclear factor of kappa light polypeptide gene enhancer in B-cells inhibitor, beta. The protein encoded by this gene belongs to the NF-kappa-B inhibitor family, which inhibit NF-kappa-B by complexing with, and trapping it in the cytoplasm. Phosphorylation of serine residues on these proteins by kinases marks them for destruction via the ubiquitination pathway, thereby allowing activation of the NF-kappa-B, which translocates to the nucleus to function as a transcription factor. Alternatively spliced transcript variants have been found for this gene.[provided by RefSeq, Jul 2011] (NCBI Entrez Gene Database, 4793)
Set type: biological term
Association: gene-biological term associations from literature-supported statements describing functions of genes
Measurement: association by literature curation

Genes (2):
NFKBIA, NFKBIB
